# regulation of dendrite development (GO:0050773)

Organism: Caenorhabditis elegans
Source: WormEnrichr library GO Biological Process GeneRIF Predicted zscore
Set type: genes predicted for the term from their co-expression with genes already linked to it

Genes (200):
aat-3, aex-3, afd-1, agr-1, ajm-1, alg-1, apl-1, arrd-4, atf-2, atgp-1, B0198.3, B0228.6, bam-2, bug-1, C02B10.3, C05A9.2, C05E11.3, C06B8.7, C14A11.2, C16H3.3, C29H12.6, C35E7.4, C44H9.7, cam-1, cbp-1,
cdh-3, cdh-9, ced-11, ceh-20, ceh-48, ceh-6, chd-3, chd-7, che-2, chts-1, clc-6, clec-78, cnt-2, coh-1, col-121, col-76, crb-1, cutl-28, D2005.6, daf-19, ddr-1, ddr-2, dep-1, dex-1, dgn-1,
din-1, dip-2, dlg-1, dpy-17, dpy-21, dyf-7, dys-1, ebax-1, efn-2, efn-4, egl-30, egl-46, ephx-1, eri-12, eva-1, exc-7, F07A5.4, F07C6.4, F10G8.8, F11D5.1, F13E9.11, F14B4.1, F20C5.6, F25F8.1, F26F12.3,
F33G12.6, F38B6.6, F46H5.4, F47G4.4, F52G3.1, F53B3.5, F54C8.6, F54E4.3, F57A8.1, faxc-1, flcn-1, fln-2, fmi-1, fmil-1, frm-2, ftt-2, gei-4, gogo-1, gpb-1, grdn-1, hbl-1, hlb-1, hmr-1, hst-3.2, ifa-3,
igcm-1, igcm-2, igcm-3, jac-1, jmjd-3.1, K01A2.3, K09F5.6, kal-1, klc-2, lad-2, ldb-1, let-526, lgl-1, lin-17, lin-59, lrch-1, lron-11, mab-20, madd-2, magi-1, max-1, mec-8, mig-10, mig-15, mig-38,
miz-1, myrf-2, nab-1, ncam-1, ncx-3, nep-16, nlr-1, nsy-4, osg-1, pha-4, plx-2, pros-1, ptp-1, ptp-3, ptr-25, R03H10.2, rga-2, rga-9, rhgf-2, rig-1, rig-5, rrc-1, rsf-1, sax-3, scd-1,
sdn-1, set-19, shn-1, slo-1, sma-9, snf-1, spc-1, sup-12, sup-37, syd-1, syd-2, syd-9, syg-1, syg-2, T09B4.5, T19C4.1, T28D6.4, tag-278, ten-1, toca-1, tol-1, tsp-17, ttbk-7, ttx-1, ttyh-1,
unc-115, unc-33, unc-44, unc-5, unc-53, unc-6, unc-70, unc-73, unc-86, vab-15, vab-3, W01C8.5, W03G11.4, W04A8.4, W06H8.6, Y39G10AR.11, Y43F8C.3, Y64G10A.7, Y67D8C.9, zag-1, zfh-2, zfp-1, zig-10, ZK287.1, zoo-1
